Therapeutic Target Database, clinical trial target

Drugs by highest clinical status
Phase 2: IRT-102 (modulator)
Phase 1: INNO-105 (modulator)

Function: Seems to be involved in growth regulation. Receptor for opioid growth factor (OGF), also known as Met-enkephalin.
Class: GPCR rhodopsin
Synonyms: Zetatype opioid receptor; Zeta-type opioid receptor; Protein 760; Protein 7-60; Opioid growth factor receptor; OGFr
Gene: OGFR
Target: Opioid receptor zeta (OGFR)
